CTD Gene-Chemical Interactions
Organism: Homo sapiens
Source: Harmonizome
Chemical-gene interactions curated from literature

ODC1, SAT1, TYMS (CB 3717; A N-acyl-L-glutamic acid that has formula C24H23N5O6. (Chemical Entities of Biological Interest Ontology, CHEBI_3258))
OPRM1 (morphiceptin)
APP, AREG, CSF2, EGF, TNFSF11 (TAPI-2)
CYSLTR1 (CP 199331)
CASP3, HDAC5, NR4A1, RARB (scriptaid)
HTR1B (CP 94253)
BCL2 (CBV protocol)
ADORA3 (CF101)
GABRE, GABRG2 (Benzodiazepines; A group of two-ring heterocyclic compounds consisting of a benzene ring fused to a diazepine ring. (Chemical Entities of Biological Interest Ontology, CHEBI_22720))
KCNH2, SLC29A1 (Lidoflazine)
UGT1A8, UGT1A9 (Z 338)
MAPK1, MAPK3, P2RY6 (N,N''-1,4-butanediylbis(N'-(3-isothiocyanatophenyl))thiourea)
REN (BW 175)
PKM (SAICAR; A 1-(phosphoribosyl)imidazolecarboxamide resulting from the formal condesation of the darboxy group of 5-amino-1-(5-O-phosphono-beta-D-ribofuranosyl)-1H-imidazole-4-carboxylic acid with the amino group of L-aspartic acid. (Chemical Entities of Biological Interest Ontology, CHEBI_18319))
DDC, HTR1B, HTR2A, HTR7 (Metergoline)
AR, GABRA1, GABRB2, GABRG2, TOP1, TOP2A (Anthracenes; Compounds containing an anthracene skeleton. (Chemical Entities of Biological Interest Ontology, CHEBI_46955))
ABCB1, ABCB4, ABCC1 (Technetium Tc 99m Sestamibi)
ADRB1, ATF1, CREB1, HMOX1, MAPK1, MAPK3 (Xamoterol)
GLRA1 (RU 5135; A 11-oxo steroid that has formula C18H28N2O2. (Chemical Entities of Biological Interest Ontology, CHEBI_34944))
CFTR (hexestrol diazirine)
CYP2B6, GABRA1, GABRB2, GABRG2, UGT2B15 (isoborneol)
CD40, CD80, CD83, CD86 (LW 50020)
P2RY12 (CT 50547)
ABCB11, CASP3, CYCS, NNAT, SLC17A7 (Valinomycin; A twelve-membered cyclodepsipeptide composed of three repeating D-alpha-hydroxyisovaleryl-D-valyl-L-lactoyl-L-valyl units joined in sequence. An antibiotic found in several Streptomyces strains. (Chemical Entities of Biological Interest Ontology, CHEBI_28545))
AGT, KNG1, MME (racecadotril)
ABCA1, APOA1, NR1H3, PPARA (LY 518674)
ADRA2A, ADRB1, FOS, GH1, PRL (Idazoxan; An imidazoline that has formula C11H12N2O2. (Chemical Entities of Biological Interest Ontology, CHEBI_5862))
CD38 (Ro 25-6603)
SLC5A7 (Hemicholinium 3)
CFTR (VRT 532)
